Organism: Homo sapiens
Source: MSigDB 2026.2.Hs, Human Phenotype Ontology

Members (5):
- KDM6B (lysine demethylase 6B)
- MED25 (mediator complex subunit 25)
- PTPRF (protein tyrosine phosphatase receptor type F)
- SIN3A (SIN3 transcription regulator family member A)
- SPRED1 (sprouty related EVH1 domain containing 1)

Gene set: HP_MALE_URETHRAL_MEATUS_STENOSIS
Male urethral meatus stenosis. An abnormal narrowing of the urethral opening (meatus) of the penis. [PMID:28537045]
Exact source: HP:0032077
